microRNA set: RRP1
Species: Homo sapiens
Database: miEAA, miRTarBase mature

microRNAs (4):
- hsa-miR-149-5p
- hsa-miR-423-3p
- hsa-miR-615-3p
- hsa-miR-92b-3p
